positive regulation of immune complex clearance by monocytes and macrophages
Rattus norvegicus, Gene Ontology annotations

Any process that increases the rate, frequency, or extent of the process of immune complex clearance by monocytes or macrophages.

Identifier: GO:0090265
Parent terms: is a positive regulation of immune effector process; is a regulation of immune complex clearance by monocytes and macrophages
Regulates: positively regulates immune complex clearance by monocytes and macrophages
Aspect: biological process
Evidence codes: IEA electronic annotation; ISO sequence orthology; ISS sequence or structural similarity

Genes annotated directly (3):
- Ccl2 (C-C motif chemokine ligand 2): involved in, IEA; ISO
- Ccr2 (C-C motif chemokine receptor 2): involved in, ISS; ISO
- Pla2g5 (phospholipase A2, group V): involved in, ISS; ISO
